# nephrotic syndrome type 12

Organism: Saccharomyces cerevisiae S288C
Source: Alliance of Genome Resources disease annotations
Evidence codes: IEA electronic annotation

A familial nephrotic syndrome characterized by early childhood onset of steroid-resistant progressive renal failure with focal segmental glomerulosclerosis that has material basis in homozygous or compound heterozygous mutation in the NUP93 gene on chromosome 16q13.

Associated genes (1):
- NIC96 (linker nucleoporin NIC96): implicated via orthology, IEA based on NUP93 (Hsa), Nup93-1 (Dme), Nup93-2 (Dme)

Identifier: DOID:0080387
Synonyms: NPHS12; NUP93-RELATED CONDITION; NUP93-RELATED DISORDERS
Parent terms: is a autosomal recessive disease; is a familial nephrotic syndrome
